UDP-alpha-D-glucose metabolic process
Schizosaccharomyces pombe, Gene Ontology annotations

The chemical reactions and pathways involving UDP-alpha-D-glucose, a substance composed of alpha-D-glucose in glycosidic linkage with uridine diphosphate.

Identifier: GO:0006011
Synonyms: UDP-glucose metabolism
Parent terms: is a nucleotide-sugar metabolic process
Child terms with annotated genes: UDP-glucosylation (1)
Aspect: biological process
Evidence codes: IBA biological aspect of ancestor; IEA electronic annotation; IMP mutant phenotype

Genes annotated directly (2):
- fyu1 (UTP-glucose-1-phosphate uridylyltransferase): involved in, IMP PMID:21862693; IEA; IBA
- ugp1 (UTP-glucose-1-phosphate uridylyltransferase): involved in, IEA; IBA

Further genes annotated to more specific terms (1):
gpt1
